Spinocerebellar ataxia type 30
Homo sapiens, Orphanet rare diseases and associated genes

An autosomal dominant cerebellar ataxia type III that is characterized by a slowly progressive and relatively pure ataxia.

Identifier: ORPHA:211017
Parent terms: is a Autosomal dominant cerebellar ataxia type III

Associated genes (1):
- SCA30 (spinocerebellar ataxia 30): disease-causing germline mutation(s), PMID:18996908
